GO term: aromatic amino acid transport
Species: Mus musculus
Database: Gene Ontology annotations
Description: The directed movement of aromatic amino acids, amino acids with aromatic ring, into, out of or within a cell, or between cells, by means of some agent such as a transporter or pore.
Identifier: GO:0015801
Parent terms: is a carboxylic acid transport; is a nitrogen compound transport
Child terms with annotated genes: tryptophan transport (7); tyrosine transport (4); L-histidine transmembrane transport (6); L-histidine transport (4)
Aspect: biological process
Evidence codes: IDA direct assay; IEA electronic annotation; ISO sequence orthology

Genes annotated directly (2):
- Slc16a10 (solute carrier family 16 (monocarboxylic acid transporters), member 10): involved in, IDA PMID:16245314; ISO; IEA
- Slc6a14 (solute carrier family 6 (neurotransmitter transporter), member 14): involved in, IEA

Further genes annotated to more specific terms (12):
Ace2, Slc15a4, Slc25a29, Slc36a4, Slc38a3, Slc38a5, Slc3a2, Slc66a1, Slc7a1, Slc7a5, Slc7a8, Slco3a1
